HEK293
Homo sapiens, Enrichr library ARCHS4 Cell-lines

Set type: genes most highly and specifically expressed in a cell line or tissue across uniformly processed public RNA-seq samples
Resource: http://amp.pharm.mssm.edu/archs4

Genes (2395):
MCRIP1, SLC7A10, GAREM2, TMEM163, IGFBP2, TMCC2, NAP1L2, PYGO1, EPHB1, TNMD, ZNF155, MTX3, PTPRU, KCNC4, SERP2, RNF40, ZNF230, AGK, TBCAP1, MCM3, LRIG3, MLLT3, ITGA7, HACE1, RAD51C,
PTPRG, FBXO17, DCTPP1, GALNT8, GRIP2, NSG1, ENPP2, CNRIP1, RPS8, HOXC9, GUCY2D, AGPAT4, TWIST2, SUV39H2, ALX4, SOX8, H3P44, RPS7P12, NME4, ESPNL, SCARA5, KCNQ4, EMB, RASGEF1C, DLX5,
ATOH1, CDS1, PITX3, TCOF1, CERS1, BCRP2, ZFP30, SESN2, SIM2, ARL4C, DGCR6, CLN6, HAP1, CAMTA1, LRP1B, LIMD2, TSPAN7, RPL23AP49, CELSR1, ZNF829, CRMP1, WT1, VDAC3P1, KRTAP19-5, TMTC1,
PCDH8, NYNRIN, THAP10, PRR22, CNTFR, ARHGEF26, ARV1, SPRTN, POU3F3, FAM13C, PRKCB, PDIA2, ZNF345, FOXD2, DYRK1B, KLHL9, MAP9, MCM4, JCAD, PIK3R5, RPS2P46, XRCC6P1, CDIPTOSP, TSPAN11, TMEM200C,
GOLM1, KCNJ11, CCDC8, HOXC8, METTL24, PRRX1, ARMC3, DISC1, PPP4R4, ZNF286B, NCAPH2, NME5, SOX3, JAM3, JAKMIP2, PBX1, CDON, CALCB, MTARC1, GOLGA6B, ADGRL1, TIMM50, SUSD5, NR2F1, NCAM1,
PAK5, RSPO2, MANEAL, TEX14, GINS1, ULBP3, GLO1, FAM89A, SYK, EIF4A3, POPDC3, HAND2, GPX8, GOLM2P1, SIM1, FAM234B, CHST8, SUMO2, APOLD1, JAG2, RBM11, SLC25A11, RAB39B, ARC, ACTBL2,
DMKN, RPRD1A, NKAIN1, CCDC92B, SERTM1, AMHR2, BEND4, ARHGAP20, DTYMK, GLB1L3, INA, DUX4L28, LIN9, EBF4, PAQR9, LGALSL, PDE4DIPP1, SEMA3E, NTMT2, AIF1L, B9D1, REXO1L6P, GRID1, ZNF302, GINS3,
ADGRL2, GATA3, CCDC74B, ANO5, BOC, BCL11B, ZNF620, TTLL7, RHBDD3, COL4A2, RASEF, RPS10P14, CDKN2C, MAGED4B, GOLGA8CP, CILP2, TRIM43B, SLC18A3, JPH1, RARB, FAM110B, ADCY9, NUBP2, CDX2, USP17L11,
RAB39A, ZNF608, IFT57, TRPC3, SKOR1, ERFE, WNT3A, EIF1AX, KCNA2, CENPU, EFNB2, GAD2, SLIT1, OTX2, GPC5, MRPL55, SOX30, PDCD5, RPS4XP11, ZNF585B, BIRC5, XRCC2, LRRTM4, B4GALNT3, STON1-GTF2A1L,
ELP5, ARL5C, CLPP, DCLK1, EMID1, ZFHX4, GNG4, KIF3A, HLA-F, MDFIC, GOLGA6D, HOXD10, CDK1, FOXB2, RPL23AP20, CIB2, DHRS7B, AUTS2, NKX2-8, HELT, HLX, TBXT, CDH22, ATPAF1, HOMER2,
TPPP3, TSPAN33, SLC4A4, SLITRK5, VRK1, ID4, PGAP4, SLC2A12, EPHX4, SLCO4C1, HOXC5, MAPK12, BRSK2, TBC1D4, ARIH2, LYPD6, GPC6, GPR101, DENND2C, DOC2A, EYA2, CACNA1C, WDR41, OCLN, GOLGA6A,
SLC35B4, AADAT, RAD51AP1, SLFN11, NR2E1, GPR88, PTH1R, CFL2, TLX3, RANGRF, PAPOLB, BRSK1, KCNJ8, HSPA4L, CHST7, NFKBIB, DLL1, MAN1C1, RSPH14, SERBP1, UBE2SP2, HSD17B6, EFHD1, ZNF420, HEY2,
MCC, MAST1, DPF1, CACNA1H, ANKRD18B, USP17L9P, SFTA3, GPSM1, PRSS35, ZNF521, CXADR, ACSS1, POU4F1, SCN5A, HS3ST6, EMILIN3, ATP6V1G2-DDX39B, CDT1, KIFBP, TMSB15B, MYBPC2, HMX2, DYRK4, CFC1, BMP7,
PRKD1, RPL7AP33, TP53, TARBP1, ZNF428, SLC7A3, PCOLCE2, SALL1, FAIM, PAX7, PAK1, ITGB3BP, NOVA1, KHDRBS3, CXCR4, ILDR2, RHOXF1P3, HMX1, CHN1, ZNF71, CT45A11P, ZBTB10, ZNF529, MCMBP, PRKG1,
ADGRL3, DNPH1, ZNF461, SH3GL3, MYOD1, HOXC10, FBLN5, ISYNA1, TMEM161A, GATA4, GASK1A, PLCL2, SMTNL2, PLS3, COL14A1, FRAS1, CBLN1, HNRNPA1P1, CENPH, SYNGR1, GDF7, DAPK1, B4GAT1, SLC35G1, CDH2,
CTTNBP2, GOLGA2P3Y, FAM90A13, TMEM38B, CNNM1, LMO1, ECEL1, GOLGA8H, PARP1P1, RGS7, XRCC6P4, LEF1, ABT1, OSTN, ERICH5, RPS4X, ADGRB1, CABYR, ELOVL2, LONRF3, ZNF771, REPS1, FXYD6, MCUB, FAR2,
RHOXF1P2, CDC6, NELL1, TCF4, JMJD4, ARHGDIG, RPL7L1P5, CENPVL1, FBN2, SYNGR4, ZNF287, KLHL13, RPS4XP6, RBPMS2, CLIC5, KLHL15, RFX6, FAHD2CP, SALL3, CAMK1D, CDIP1, KLF15, DIS3, GARIN5A, MMD2,
MEMO1P1, HEYL, DNAJC12, MCAT, OBI1, CKMT1B, SH2D7, SYT3, RPS15, SIX3, CHST4, HUNK, CKAP2, TTLL2, ARHGEF6, XCL1, FBLL1, PHB2, PRDM8, GLB1L2, KCNJ4, ARL17A, LGI3, SMAD5, NEUROG1,
OR13J1, EGFLAM, RBM42, RSU1P3, POLR2I, ODAD3, TMOD2, RXRG, SDE2, ST3GAL6, EPHA7, LDHC, KNOP1P4, TRIM9, BNIP3P1, RRP7A, ZNF807P, UBE2C, WIPF3, WNT11, CFAP119, BCL7A, ANKRD33B, WDR18, NTPCR,
HCRTR1, IBA57, ADAP2, MOXD1, SLC25A48, CSRP2, SLC10A4, GBX2, CYP4F32P, CACNA1G, KCNQ2, SLC7A2, SERTAD4, VASH2, NUDT11, LRRC4B, EN1, HSF2, PHB1P4, SUSD4, HOXD12, PRPS1, METTL8P1, GRPEL2, GFI1,
LY6G6D, LHX8, SDK1, RAB38, SFRP5, HSPA1B, RAX, LHX2, KIF5C, GUCY1A1, QPCT, OGFRL1, BSN, GALNT18, ZNF234, ASF1B, NRARP, SLC47A1, GET1P1, SBK1, IFIT5, ASPNAT, RPL39, PCLO, PHF24,
RARRES2P4, SLC19A1, GALNT13, SMIM10L2A, NUCKS1, XRCC3, PRPH, IGKV1OR1-1, PGBD5, RPS2P5, UST, NRXN3, LURAP1, PRDM6, CORO6, LYPD1, GLI3, EBF2, TIMM13, RANGAP1, FRG2EP, TMCC3, CCDC3, DUX4L16, IL9,
ZBTB18, COX11, RPL5, PIN4, VASH1, DACH1, ADAMTS15, TLE4, ACADL, IGSF9B, RAB9B, HES1, ENPP7P5, PGRMC1, PROK2, MATK, PPM1L, SMIM45, KIRREL1, NKX6-1, PRTG, EML1, COL6A1, URB2, KCNJ1,
RPL23A, NLRP14, MNX1, STRCP1, DNAJC18, FKBP1B, PAX2, DZIP1L, ADGRB2, SULF1, SLCO5A1, CPVL, HMGN5, ZNF221, DBX2, SHC2, CCDC89, SHISA2, CECR2, BTBD6, H2BW2, JPH3, ZNF540, NXPH2, STXBP5L,
RBBP7, RND2, MYO9A, PDCD2L, C1QL1, CYFIP2, PVALEF, ATF4P3, TCEAL1, PHKA1, RPL5P15, STOX1, POM121L2, PAX6, AMBN, ULK4P1, GRM2, RTKN2, ZSCAN18, PTENP1, ZDHHC22, SYT6, TNIK, NRIP3, CNN3,
GLI2, MTHFD1, GOLGA8VP, TUBB2B, ATOH7, RTL5, PKN3, NUP205, IFNLR1, NHLRC2, GTPBP3, EHD3, SLC16A1, ANKRD6, RNF150, PCSK6, USP17L14P, CRYGD, CNTNAP2, GDF10, PDCD6IPP2, RARRES2P1, CICP5, FNDC8, ADAM23,
EIF4E3, RPL35AP31, VANGL2, DIS3L, CDKN2B, DLL3, TSPYL1, TMEM106C, MYOM2, ZNF385B, SMAD9, COL13A1, RAPGEF4, FIBIN, COL4A4, PKNOX2, LAYN, PTPRD, ENTREP3, PRDX3, CYP26A1, ZNF875, FZD8, AS3MT, PCDHGC4,
SOWAHA, XKR7, ADAMTS20, PPM1E, LRRC34, PPARG, PRR5-ARHGAP8, GJB2, PNMA2, NDFIP2, ZNF585A, PRSS12, NUDT10, GABRD, NKX2-5, CAV3, POU3F1, GAD1, KLHL32, COLEC12, STUM, TMEM255A, RUNX3, TEKT3, HLCS,
PRDM5, POGLUT3, HMGB3, RPL23AP94, GBX1, ALG1L10P, NAP1L3, TTC39A, FAM149A, ADCY5, KCNG1, DBNDD2, HAPLN2, PTGES3P2, RPS7P3, RRAGD, TUB, ACAN, PALD1, SUMO2P17, NOVA2, TPBGL, DERL3, SYT14, NLE1,
CPE, SMO, ZNF703, TMEM221, RPL7L1P13, CR2, RTL6, ELOA3DP, SLIT2, GUCY1B2, CYP4X1, AASS, HOXD8, ATG4C, FAM221A, BEND5, MBL1P, CEP85L, NTNG2, NECAB1, SPATA6, CDC25A, ST6GALNAC5, ZNF607, FAM161A,
RTN1, INSM2, FAT3, AGGF1P2, KCTD12, PTPN5, ZFP64, BCRP7, FMN2, TMSB15A, TMEM178B, GNGT1, GAS1, ESPL1, FLI1, FBL, PARP8, NRN1, BCOR, IGF2BP1, ZIC5, SNX18P24, GJA3, SLAIN1, SPSB4,
RIPK4, CHRFAM7A, TMEM150C, SNCB, FAM169A, AP1S2, LPAR3, PELI2, TECTA, ZNF518B, SPATA18, CNTLN, MZT1, TICRR, CENPVL3, ELOVL4, EDA, KLHL41, ZNF711, MESP1, CDO1, YDJC, RASSF2, FKBP4, ZCCHC12,
SLC37A3, RLIM, NFATC4, PDZRN3, CCDC110, DGCR5, CASKIN1, TCEAL7, WDR73, SOX2, FGF20, ISL2, ADD2, SPART, C7orf57, ITGA9, TMEM132E, ARHGAP8, PKIA, KCTD17, SKOR2, ZIC2, MGARP, FANCI, FBXL21P,
CHST9, SNCAIP, CENPV, GFRA1, POMC, C1QBP, LONRF2, ALKAL1, LPAR1, ALPL, MTND5P11, PAX9, PIN1, COL6A2, BEX2, EIF5AL1, TUBBP5, CDH23, COPS3, ZBTB21, FGD1, TRBV26OR9-2, VSTM2B, SEMA6A, RAB40B,
SFRP1, FCGRT, ESX1, SLC30A3, HNRNPA1P42, RBBP4P5, UNG, IGDCC3, ZNF516, ZNF705A, USP1, POU4F2, GNAZ, TARS3, EFNA5, GRIN3B, TNFRSF11A, ARL10, LIN28B, RGS9, PPP2R3B, NBDY, RPL3P2, HCN4, NKX2-2,
KRTAP21-2, RASGEF1B, SCML1, RHOU, CNPY1, USP17L22, TIAM1, HOXD9, GLA, BTN2A2, RPA2, PLD6, HTR6, MAFB, UBE2Q2P11, ATP8A1, SOX21, GALNT16, CHAF1A, INSC, C1QL2, SLC24A4, BRCC3P1, UTF1, SLC16A9,
CD320, RFPL4A, EYA1, ARHGAP19-SLIT1, DOCK11, NT5C1A, JAM2, SFXN2, ADCK2, CLGN, ZNF256, RPSAP70, LSM4, RPL13, ADAMTS18, HOXA7, PAX3, NRG2, KCTD15, NUAK1, LRCH2, WSCD1, GRIK3, BMP8B, LRRC63,
MASTL, RAB6C-AS1, HOXB8, PDLIM3, EFL1P1, MATCAP2, ENHO, ROBO1, CD8A, GUCY1B1, FAM171B, GID4, HOXB4, PGAM5, USP44, UNC5A, HBB, ELOA3BP, TRIM71, SEMA4F, HOXD13, CADM1, RASL10B, ROBO3, GPX1,
HOXD1, MACROH2A2, PPP1R14C, NOTCH3, PPP1R42, FOXF2, CENPM, PROK1, GDAP1L1, GATC, PDZD4, PPIEL, DTL, GRK6P1, NKX2-4, INSM1, MAP7D3, HOOK1, CTSV, PRC1, SLC27A6, BASP1, TUBB4A, HFM1, FNDC1,
VAX2, GABRB3, CHRNA7, SCRT1, PRIMA1, NWD2, ETNPPL, BEX3, ADAMTS3, FKBP10, SCN4B, SNAP91, P2RX2, HDDC3, ADAMTS19, HOXA10, SIMC1, ZNF280B, PDX1, PDXP, LMOD1, MYBL2, TMEM59L, UTS2R, CES3,
SYNDIG1L, ATP2B3, KIF26A, PCGF6, TIMM17B, NKRF, ADAMTS13, ALG1L1P, CTBP2, LMX1B, MSX1, ZSCAN23, THTPA, EVX2, ZBBX, PRKAA2, MAP7D2, ARID3B, GOLGA6L10, TMEM179, AMH, PLPP7, HOXC4, CDC5L, IFT27,
KCNG3, PCDH10, COL26A1, MCOLN2, HOXD4, SGSM1, SESN3, SLC1A3, PARP6, SULT4A1, GALR2, TTC28, OR7E14P, SDC2, KCNE2, ZNF570, ZNF569, UGT3A2, MIS18A, NKX1-2, SKP2, LHFPL6, CHGA, CALY, GRM8,
RAMP2, SKIDA1, ABCC8, CRISPLD1, GNG2, COX11P1, CCDC177, FEZF1, SMOC1, RANBP1, ZNF215, THOP1, TTC19, FRMPD3, BMS1P7, TMPOP1, ZWINT, UBE2Q2P6, DONSON, ELAVL2, MSX2, TFAP2A, USH1G, ULK3, PRKCG,
DSC2, PUSL1, ANKRD7, ST6GALNAC3, LHX9, PLAC1, PWP2, CAMKK1, GRB14, UBE2QL1, FAM171A1, RFLNB, LAMA1, SETD7, PEF1, LYRM2, ALDH1A2, FAM131B, HPCAL4, DHFR, ENPP7P9, SDK2, UCK1, NAA10, ENO1P4,
HOXA13, C1QL4, KIF1A, P3H3, REEP2, SEMA6D, CDCA7, RNPS1P1, NDUFA3P4, ASTN1, ALG1L12P, SLC22A17, CFAP61, PAG1, MAF, CLPSL2, GPR161, GMNN, MAPK8IP2, MPI, FAM90A24, TSPYL2, SCO1, SLC35F1, VBP1,
CCND2, KLHL29, FRMPD1, RPS10P27, KRABD3, CLEC4F, ZNF704, ANOS1, PDE10A, KLHL10, CA2, FGF12, GPRASP2, HAND1, STAC, CDCP2, IRX6, KRTDAP, P2RY1, DNAH14, CATSPERD, PCDH9, LRRC49, LRRC9, POP4,
PCDH19, ZNF503, HPRT1, NTN3, FAM90A11, EDNRB, DFFA, FRMPD4, CBR1, SLC26A7, KBTBD8, ADAMTS9, KCNJ12, LRTM3, OCA2, PIPSL, CELF3, HLA-B, GPRIN3, UNC5B, SIPA1L2, RPL5P6, CD1D, HAUS5, FIGLA,
GTPBP1, LBR, TM2D3, ZFP28, ZNF559-ZNF177, HPCA, WNT8B, FOXRED2, UNK, GAP43, PPP1R16B, BUB3, GPRASP3, PRAC2, NEFL, MCM10, OR7E154P, ABRACL, TAC1, ALX1, RPL9, LINGO1, RPL5P10, LIN7A, ASB12,
GRID2IP, MID1, CA8, FYN, DUSP15, ERLEC1P1, SETD6, GPC4, NKD2, WASF1, THBS4, PGBP, BEND7, SCML2, DLX6, GEMIN4, LHX4, PTPN13, HLA-DQB1, ZSCAN12, RAB36, SALL2, ADGRA1, VIPR1, CABP7,
WASF3, PNMA6A, DACH2, TUSC3, XRCC6P3, DHX40, OSBPL1A, HLA-DOA, PDCD6IPP1, FHOD3, RPS6P20, GPR12, RPS4XP9, KLHL23, HECA, AQP4, AIRIM, DPYSL3, UNC5C, MYT1, FREM2, TMEM31, PLCH1, LOC102724560, ST8SIA2,
ENPP4, BMS1P21, PCDH17, CCDC181, CNIH4, MAPT, TDH, DRD5P2, RPS4XP7, ZDHHC1, NKX2-3, TKTL1, KCNN1, ERC2, SPANXN3, ZCCHC18, ELOA3P, LYPD6B, NFATC1, ADAMTS17, NUP133, PDE1B, ADGRA2, SLC16A2, TMEM100,
FAM90A25P, TBX18, TRO, LRFN1, RNF128, CENPW, KLHL14, IGSF21, HOXB3, GLT8D2, HS3ST3B1, STMND1, RAD54L, SLC6A1, MFAP2, DIP2C, FGFR2, TSPAN6, CDK16, PFAS, ATP1B2, CCDC28A-AS1, KCNQ5, TRMT2A, CD207,
DCLK3, HOXC6, NDNF, WNT5B, DPYSL5, CMTM8, TRIP13, NDRG4, HES4, TRIM2, UBE3D, GLIS1, ITGA4, KCNA3, TEX15, GPR27, TSNAX, RAB3C, RFC5, GJA1, BHLHE22, BCL11A, AVPR1A, PHF21B, PPP1R1A,
EPHA10, RFPL4AL1, GDF1, ADGRV1, KRT18P17, GRIP1, TDRD12, FOXO3, CFAP43, NOG, MYH10, PPT2-EGFL8, XKR6, CTPS1, RPP30, GOLGA8S, TUSC1, POLE, SIVA1, FZD3, ZNF833P, POLR3K, KCNA1, EPHA3, UBE2E2,
ZFHX2, FANCD2, ART5, FGF9, TMEM121, WNK2, ZNF724, HLA-DPB1, NCAPD3, RYR2, UBE2S, LSM11, PLEKHG4B, ZNF689, SACK1B, NTN1, CHAF1B, SPX, GREB1L, ZNF790, DIPK1B, GTF2H2B, NT5C3B, FAM216A, PMAIP1,
BEX1, FIGN, POPDC1, CRYGFP, TP73, IQGAP2, NSD1, PIGH, VSTM4, GLS2, ALOX12B, FZD9, CDKN2A, DPYSL4, TSPAN18, KCTD19, USP18, ZNF204P, SEPTIN12, RFC3, ACOT2, PPP1R9A, SCARF2, GOLGA8J, KANK3,
ID2, SLC46A3, SLC6A11, CEP78, CDR1, EID2B, RPL36, SERBP1P3, RNPS1, RPSAP33, ADCYAP1R1, ARPIN, HSPA12A, EDARADD, ABCD2, ANKRD29, CARMIL3, HOXC11, ELSPBP1, SPTB, DPY19L2P1, MRI1, CHSY3, CCDC184, UHRF1,
VCAN, NKX6-2, HOXA3, IGFBP5, GLDC, TET1, NRGN, PREX2, FAM90A1, SHISA8, HELLS, ACVR2B, EDIL3, GFRA2, MYEF2, ABCB1, RNASEH2C, RNASEH2A, TBX3, C2CD4C, ADAMTS2, ASB6, LGR5, FAM131C, COMMD4,
PAGR1, SESN1, UQCRFS1P1, BRMS1L, TOX2, CCSAP, DAAM2, MID2, DDX11, RPS12P24, ZKSCAN8P2, ARFGEF3, RIMS4, CCDC178, RFC2, FZD7, TPPP, PDGFC, DKK2, AMPH, CAND2, SAMD11, RAB34, PRUNE2, MAZ,
DCDC2, ANKRD31, MAGED4, ZDBF2, NR3C2, RPL7L1, AGTPBP1, SYT9, NRCAM, CYP4F22, RAB6C, SYCP2L, FSD1, MPP2, HOXD11, ADAM22, DTNA, NKAIN2, RBM23, TEKT2, EPB41L3, DNAH6, HDHD5, DHX9P1, MLNR,
EID2, PROX1, UBE2Q2P16, SMIM10L2B, TRABD, RACK1, DCLK2, CLVS2, RGMA, VIM, ZNF404, KRTAP19-1, ARID3C, RNF138, PRKCQ, NPNT, OSBPL6, OTOG, HAPLN3, NTRK2, GTSE1, DHTKD1, AMER2, ZNF227, FOXC1,
TAF4B, ATF4, MSC, ENPEP, NVL, KIF7, HLA-DRB1, EPHA8, HSPA8P13, ZNF850, LRRC37A11P, ROR2, SNX18P7, ADAM11, ANKRD18CP, TENM3, ADGRB3, EBF3, WNT8A, HACD3, KIAA1549L, ASIC1, CRHR1, MAP3K15, MFSD2A,
COL19A1, TDRD6, RIPPLY2, KBTBD6, B3GAT2, FEM1B, TCEANC2, ARL16, PELP1, SLC44A5, ZNF483, HES5, NKX3-2, FOXD1, ASNSP1, GDF6, ZNF652P1, NEMP1, PHB1P18, MTMR8, CPNE8, FGF21, LRP4, CKMT1A, POLA2,
RFPL2, NELL2, ATP12A, BMP6, FBXO5, POLR2F, ACTL6B, HOXB13, FAM90A2P, PAIP2B, DACT1, NXPH4, RPS19, ENTREP1, HLA-DPA1, SLC35D3, ALDH7A1, WDR17, MPPED1, KLF14, LRRIQ1, FLT3, ORC6, MPPED2, MSX2P1,
NDUFAF4, HEY1, TMEM98, PLEKHA3P1, ENAH, SPOCK3, RPS4XP8, MAP6, C1QTNF4, GSC, DNAI3, ALG6, MXRA7, NKX2-1, CMTM7, MMS22L, LBX1, ROR1, OR2H5P, PADI2, GET1, XTBD1, EIF4G3, RCN2, ANKRD19P,
PPA1, WIF1, RGS7BP, GOLGA8T, SYP, FLT1, LRP2, RHBDL3, RETREG1, WDR62, NALF2, CAMK4, TBX2, DIRAS1, NEUROG2, SLC9A3P3, FOXP2, RASL11B, SHD, TMEM237, KLHDC8A, SYNDIG1, TLX1, MCM2, SFMBT2,
ASB10, CHTOP, TFCP2L1, MAD2L1, SH3RF3, DDIT4L, CSPG5, MN1, ADRA2C, IRS4, ZNF157, CPSF1P1, POLR2J3, TMEM171, SLC8A3, MCIDAS, ATAD5, IGFBPL1, FUZ, RRP1B, GTF2F2P1, NCAN, ANK2, PLPP4, CCKBR,
SEC61A2, SOBP, CABP1, HOXA1, MTMR7, FOXD3, TSHZ3, ARNT2, UBA2, ASRGL1, PDK3, GPR63, DMRT3, PNMA8B, LDHBP2, SATB1, GTF2H2, REEP1, ISL1, IL12A, ARRDC4, IFFO1, H2BC27P, CSPG4P5, NEIL1,
HRK, NID2, MGAT3, CCDC28B, KRT222, CAMKV, DLGAP2, USP17L7, ELAVL1, OR2H2, ZNF747, TWIST1, KHDC1P1, TXLNG, MTF2, ROBO2, BCRP6, DMBX1, PLAAT1, PGF, DFFB, TMEFF1, LRP3, COMTD1, EGFEM1P,
CDH7, AUNIP, TMEM229A, HS3ST3A1, MTARC2, SEMA5B, RPS2, CHRNA3, ISM1, RNF8, COL23A1, GPM6B, LRRN2, ZNF214, UCHL1, CEBPG, FAM90A12, LAMA3, CCDC175, EOMES, PURG, STOX2, WNK3, DENND11, STAG2,
FBF1, PCDH20, KLF12, DHX40P1, SIX2, SFXN1, HERC5, RPS4XP22, ZNF391, BICC1, GATA6, LRWD1, IFT56, DNAJC5G, EML5, APBB1, PRDM13, APBA2, HOXA9, HMGN2, BEX5, CYS1, RIMKLA, DEFB134, SP8,
ZC4H2, RPS27P25, EXO1, CREB5, GSTM3P1, PTGER2, FRG2B, TAF5, FOXI3, RAB6B, ETNK2, HMGA2, HOXA2, EDNRA, MIEF1, DSCC1, ZYG11A, NDST4, CBX2, IQCB1, USP17L2, CEBPA, RAVER2, CKB, FEM1A,
RBM20, PRPSAP2, TCF19, GXYLT1P3, SATB2, SLC6A15, CRTAC1, RLN2, CSNK1E, GABBR2, RPRM, RBBP4, HOXA5, CDK20, NCR3LG1, DUX4L18, RPS3AP29, PLCE1, SNRPB, SLC25A27, OLIG2, RNF157, CA7, ANKRD34B, ZBTB8B,
YIPF7, PCSK1N, UGT8, FOXE1, USP17L6P, MICU3, DRG1, CBX6, PCDH18, TMEM266, SPINT2, ELMOD1, EFR3B, PGAP1, TSLP, CACNA2D2, KCNC1, SMIM43, TRABD2B, DEPDC1, ZNF768, SULF2, RNF125, HCRTR2, USP9X,
ALG10B, KCNB2, LARGE1, CAMLG, SOX4, NPTX2, MLST8, MAGT1, IRF8, TRIM43, RCAN2, MTCL3, CITED1, SPON1, IGDCC4, RPAIN, SIX6, RNF122, ZNF488, FAXC, PTF1A, STON1, LRIT2, RUNDC3B, BRD2,
QRFPR, CEP112, TBX1, FOXG1, OTP, TMEM108, DARS2, VDAC1P12, ARMCX2, JAZF1, VAX1, PITX2, GXYLT1P4, PRDM16, CYP39A1, NPTX1, BMP3, RPS4XP2, PHGDH, ZIC3, MKX, RTL8B, CCDC138, RPS4XP4, MSRB3,
CAMK2B, SHISAL1, TMEM170B, ASNS, LRIG1, FEZ1, GNAL, IL12RB2, SNX18P14, FAM228A, NDUFB10, MVB12B, PSMC1P2, DHFRP2, ZNF346, EMX2, B4GALT6, COX5A, ZNF423, COG2, NOL4, EMX1, WNT5A, HASPIN, CASP8AP2,
SLC1A1, MCOLN3, ZNF536, DSE, DZIP1, AKT3, SPEN, HNRNPA1P19, HLA-DMB, GSTA4, GAPDHP21, LRRC4, NEO1, LAMC3, SNTG2, VSX2, UBL4B, CYP7B1, PHYHD1, SYTL5, RRM2P3, SDHAP3, ZNF853, SPINK2, ARL17B,
PCNX2, ICMT, RLN1, BACH2, LMTK1, OLIG1, TRAV8-2, LDHB, RPS6KA6, SLC16A14, FSAF1, CFAP77, CELF2, RRP1, DMRTA2, SUCLA2P1, SMC1A, DUSP26, SEZ6L, POU3F2, SP9, RIMS3, CSRNP3, ESRRB, CDCA4,
FAM163B, ZNF37BP, NID1, ATP1B3P1, KLRG1, HLA-DRB5, NME3, DNM1P47, DLX4, TMEM74, SMIM10, TFAM, NTS, MDGA1, NKAP, PPFIA2, COL2A1, ATP1A3, PLEKHJ1, ZIK1, HOXA6, HAGH, SHISAL2B, TP53I11, ADAMTS8,
PM20D1, HOXB6, NPPC, HOXB2, GPR180, BOLA1, JAKMIP1, RHOXF1, P3H4, FAM43B, PLEKHG1, CXXC4, ZBTB7C, PRR35, DLGAP3, RNASEH2B, TLE3, GJC1, TRAPPC5, ATP8A2, COL4A6, KIF11, ANKRD63, ONECUT2, USP28,
NPAS1, ENOX1, OTUD7A, SV2A, CDC7, PABPC4L, SLC37A4, PLAT, NRXN2, HIRIP3, HOXC13, BARHL2, FOXN4, KCNK13, ENO4, IL17F, NHLH2, RDM1, FZD10, ASXL3, RPL4, PHKG2, PRRT4, GINS2, MCM7,
NEFM, BARX2, RGS16, NBEA, HTR3A, TBX20, ZNF589, ADAMTS1, PJA1, ATP5F1AP2, LPL, RASGRF2, DNAH11, MRPS26, IQCC, AKAP3, RANBP17, KLRG2, DYNC2H1, DLX2, SLC13A4, LRRC37A9P, SFRP4, CHRNA4, SETP12,
RPS14P8, ABCA3, KHK, HTRA3, FOXB1, CCDC140, NANOS2, FEN1P1, RARRES2P2, DRC11L, LRRC10B, RPS19P1, WLS, SMPDL3B, SARM1, SYDE1, BTF3P11, RPS6KA5, MAPK4, SRSF12, PLK5, FAAHP1, ARHGAP44, GNAO1, CCDC74A,
ARRB2, VGLL2, EFNB3, NEXMIF, GOLGA8K, FAM86FP, RPL31P61, SEPHS1P6, USP11, ABTB3, RRP7BP, GK, EXOSC2, H3P36, GPS2P1, CUX2, TRPC4, MIF, ZNF382, NBPF3, PIANP, ATP5PBP5, COL24A1, CABLES1, POLR3H,
HBQ1, H2BC26, TSC22D3, EYA4, GUCY1A2, DNAAF19, MOCS1, DESI2, ENPP5, HMGCLL1, SNCA, GAPDHP15, EPHA6, COL21A1, COL25A1, UNCX, FAM53C, HOXA4, ZNF502, TYSND1, CLUHP4, MEGF11, KIF5A, MYO3A, HS6ST2,
SYN2, CACNB4, ACTN2, HDAC1P2, OTULINL, MPHOSPH9, GPR50, DHX30, RPS2P4, NUP155, FOXF1, H2AC25, GFOD3P, FHL1, SNAP47, COL4A1, JUN, HOXB9, MRM3, PDE9A, TIMCCP1, TOMM20, NEUROD2, TIPIN, ACP6,
ENTREP2, ATP6V0E2, BEX4, RADIL, NDUFAF3, APCDD1, ZDHHC11B, SH3GL2, FAM184A, KCNMB4, ULK2, ACVR1C, RFLNA, NUS1P2, KBTBD11, KIF25, BHLHE23, BARX1, ASPHD2, RUNX1T1, AFF3, TCP10L, ADSL, CAMK1, FAM81A,
AK8, NECAB2, AFF2, KIT, TSPAN3, PCDHGA11, PYGL, FAM229B, EPHA5, ERO1B, ARG2, GLYATL2, VWA5B2, SYT2, GPRC5B, E2F2, FLT4, RPL36A, NMRK2, EN2, EPHA4, SNX18P9, TXLNB, MEGF10, RAB9A,
SLC16A10, OGDHL, HOXD3, MTNR1A, SULT1C4, FAM181B, RHOXF1P1, ZNF398, PARM1, FOXD4, ATF3, DEGS1, PCDH7, SIX1, MFAP3L, FSTL1, TTC13, MEIOC, BATF3, SATL1, GSTM5P1, POU6F1, MARK1, MSI1, MBD3,
GNAI1, SEMA3D, RBBP4P4, BHLHE41, YBX3, GRID2, ENPP1, RPL17P19, ADCY1, NLGN1, TSPAN2, CCDC117, SHISA3, PDPN, LHX1, GDNF, TXNDC16, HMGN2P4, FJX1, HOXB5, TMEM121B, NUP62CL, PM20D2, CDHR1, PRICKLE1,
GRIK4, OXGR1, GPM6A, URAD, ODAD2, ADAT3, DEAF1, CACNA2D3, CPNE9, CACNA1B, MAN1A2P1, HOXA11, TBX21, FAM90A20, DUX4L19, GPC3, RET, KIF17, TCF24, DLX1, CACHD1, KNDC1, BRCA1, ZFAND4, RPUSD3,
BMPR1B, CEBPE, CRIP3, PAMR1, MTG1, PGAM1P9, ACSL6, SYPL2, TCHH, GLRB, RNGTTP1, AMOT, ZNF568, ITGA8, RSU1P1, BACE2, STAT4, MARCKS, NACAD, ERBB4, IL17D, SH2D5, PAX1, MRPL42, C8orf34,
NSMCE4A, CRYGEP, HS6ST3, LRRC66, LGI2, AURKB, ZNF714, CNIH3, ZNF678, RORB, RPS2P7, MARCHF9, MTR, SPTBN4, BBS7, PNMA8A, PLXNA4, KIAA0408, CACNA2D1, STMN4, CACNG5, DR1, POLA1, GALNTL6, MAB21L1,
RPL31P28, MLF1, ZNF582, WRAP73, CD302, CDKL2, RPL5P28, SEPTIN3, IGLL3P, TLE1, ULK4P3, LRRK2, DOCK3, YWHAE, ATRNL1, L3MBTL4, RAI2, SHMT1, ULK4P2, NABP2, RPRML, DDX52, LARP6, MICALL1, LKAAEAR1,
PLA2G7, RBFOX3, CHRNA5, SLITRK3, BLM, PSD3, PARP1, KAAG1, ABCG4, SRSF7, PCNA, ZNF576, S1PR1, TSPAN12, MED12L, RPS2P55, COCH, LAMA4, HSPA14, CEACAMP10
